GO term: L-leucine catabolic process
Species: Xenopus tropicalis
Database: Gene Ontology annotations
Description: The chemical reactions and pathways resulting in the breakdown of L-leucine.
Identifier: GO:0006552
Synonyms: L-leucine breakdown; L-leucine catabolism; L-leucine degradation
Parent terms: is a L-leucine metabolic process; is a branched-chain amino acid catabolic process; is a proteinogenic amino acid catabolic process
Aspect: biological process
Evidence codes: IBA biological aspect of ancestor; IEA electronic annotation

Genes annotated directly (6):
- hmgcll1 (3-hydroxy-3-methylglutaryl-CoA lyase like 1): involved in, IBA
- ivd (isovaleryl-CoA dehydrogenase): acts upstream of or within, IEA | involved in, IBA
- hmgcl (3-hydroxy-3-methylglutaryl-CoA lyase): involved in, IBA
- mccc2 (methylcrotonyl-CoA carboxylase subunit 2): acts upstream of or within, IEA | involved in, IBA
- LOC100497391: involved in, IBA
- XB5906919 (provisional ortholog of methylcrotonoyl-CoA carboxylase 2): acts upstream of or within, IEA
